Set: PMC7502540-NIHMS1601243-supplement-1601243 SourceDataTable3.xlsx-Sheet1-UPR PERK EIF2AK3
Species: Homo sapiens
Database: Enrichr library Rummagene kinases
Study: PMC7502540
Set type: gene sets mined from supplementary tables of open-access papers
Resource: https://rummagene.com/

Genes (20):
ABCF2, ABCF2-H2BK1, ASNS, ATF3, ATF4, ATF6, CARS1, CBX4, CEBPB, DDIT3, DDIT4, GADD45A, LMO4, MTHFR, PON2, PPP1R15A, SLC1A4, TRIB3, WARS1, YARS1
